Organism: Homo sapiens
Source: Gene Ontology annotations
Aspect: biological process
Evidence codes: IBA biological aspect of ancestor; IDA direct assay; IEA electronic annotation; IMP mutant phenotype; ISS sequence or structural similarity

Genes annotated directly (14):
- CELA2A (chymotrypsin like elastase 2A): involved in, IDA PMID:31358993
- GHRHR (growth hormone releasing hormone receptor): involved in, IMP PMID:17356054; IEA
- GRB10 (growth factor receptor bound protein 10): involved in, ISS
- IRS1: involved in, IDA PMID:16516141
- LEP (leptin): involved in, IBA
- MEAK7 (MTOR associated protein MEAK7): involved in, IDA PMID:29750193
- MIR379 (microRNA 379): involved in, ISS (occurs in liver) PMID:25510864
- OGT (O-linked N-acetylglucosamine (GlcNAc) transferase): involved in, IDA PMID:18288188
- PCK1 (phosphoenolpyruvate carboxykinase 1): involved in, IDA PMID:14764811
- RETN (resistin): involved in, IBA; IEA
- SLC2A1 (solute carrier family 2 member 1): involved in, IBA; IEA
- SORT1 (sortilin 1): involved in, IMP PMID:15992544; IEA
- TSC1 (TSC complex subunit 1): involved in, IDA PMID:16996505
- ZBED3 (zinc finger BED-type containing 3): involved in, IDA PMID:24283382

Genes annotated directly: involved in, IEA (39):
AANAT ABCC8 AGRP ALPL BGLAP CAD CARTPT CAT COL1A1 CRY1 CRY2 EGR1 FABP3 FOS G6PC1 GAL GALP HADH HMGCS2 HSD11B2 IL10 INPP5K INSIG2 KCNQ1 LYN
NPPA OPRK1 OTC PLN PPARA SESN3 SP7 SRSF4 SRSF5 SRSF6 TNFRSF11A TRPV4 UCP3 UPRT

Genes annotated directly: involved in, ISS; IEA (4):
CITED1 EIF6 SIRT1 ZBTB7B

Further genes annotated to more specific terms (137):
ADIPOQ AKT1 AKT2 AKT3 ALAS1 AP3S1 APC APPL1 BAIAP2 BCAR1 BCAR3 C2CD5 CA3 CAPN10 CAV2 CBS CEACAM1 CFLAR CPEB1 CPEB2 DENND4C DNAI1 EEF2K ENPP1 EPRS1
ERRFI1 FBP1 FER FOXC2 FOXE1 FOXO1 FOXO4 GAB1 GCK GCLC GHR GOT1 GPLD1 GRB14 GRB2 GSK3A GSK3B GSTP1 HDAC5 HDAC9 HRAS IDE IGF1 IGF1R IGF2
IGFBP1 INHBB INS INSIG1 INSR INSRR IRS2 IRS4 KAT2B LPIN1 LPIN2 LPIN3 MAPK1 MAPK3 MAPKAP1 MIR103A1 MIR107 MTCL2 MTOR MYO5A NDEL1 OTOP1 PAK1 PARP1 PCK2
PCSK9 PDE3B PDK2 PDK4 PDPK1 PDPK2P PHIP PIK3C2A PIK3CA PIK3R1 PIK3R2 PIK3R3 PKLR PKM PLA2G1B PNPLA3 POU4F2 PPARG PRKCI PRKCZ PRKDC PTPN1 PTPN2 RAB10 RAB13
RAB31 RAB8A RAF1 RARRES2 RB1 RHOQ RPS6KB1 SELENOS SH2B2 SHC1 SLC22A12 SLC25A33 SLC27A1 SLC27A4 SLC2A4 SLC39A14 SLC9A1 SOCS7 SORBS1 SOS1 SOS2 SP1 SRD5A1 SREBF1 STXBP4
SYAP1 TAT TBC1D4 TRARG1 TRIB3 UCP2 USF1 VAMP2 XBP1 YWHAG ZDHHC7 ZFP36L1

GO term: response to insulin
Any process that results in a change in state or activity of a cell or an organism (in terms of movement, secretion, enzyme production, gene expression, etc.) as a result of an insulin stimulus. Insulin is a polypeptide hormone produced by the islets of Langerhans of the pancreas in mammals, and by the homologous organs of other organisms.
Identifier: GO:0032868
Synonyms: response to insulin stimulus
Parent terms: is a response to peptide hormone
Child terms with annotated genes: cellular response to insulin stimulus (146)
